Fus (fused in sarcoma)
Mus musculus, RegNetwork

Targets (8):
Cul3, Grin1, Grin2b, Rara, Rpgrip1l, Srsf10, Srsf2, Ywhae
